Gene list: regulation of cation channel activity (GO:2001257)
Species: Danio rerio
Database: FishEnrichr library GO Biological Process 2018
Set type: genes annotated to a Gene Ontology biological process

Genes (31):
- cacnb1 (calcium voltage-gated channel auxiliary subunit beta 1)
- cacnb2a (calcium voltage-gated channel auxiliary subunit beta 2a)
- cacnb2b (calcium voltage-gated channel auxiliary subunit beta 2b)
- cacnb3a (calcium voltage-gated channel auxiliary subunit beta 3a)
- cacnb3b (calcium voltage-gated channel auxiliary subunit beta 3b)
- cacnb4a (calcium voltage-gated channel auxiliary subunit beta 4a)
- cacnb4b (calcium voltage-gated channel auxiliary subunit beta 4b)
- cacng2a (calcium voltage-gated channel auxiliary subunit gamma 2a)
- cacng2b (calcium voltage-gated channel auxiliary subunit gamma 2b)
- cacng3a (calcium voltage-gated channel auxiliary subunit gamma 3a)
- cacng3b (calcium voltage-gated channel auxiliary subunit gamma 3b)
- cacng4a (calcium voltage-gated channel auxiliary subunit gamma 4a)
- cacng4b (calcium voltage-gated channel auxiliary subunit gamma 4b)
- cacng5a (calcium voltage-gated channel auxiliary subunit gamma 5a)
- cacng5b (calcium voltage-gated channel auxiliary subunit gamma 5b)
- cacng7a (calcium voltage-gated channel auxiliary subunit gamma 7a)
- cacng7b (calcium voltage-gated channel auxiliary subunit gamma 7b)
- cacng8a (calcium voltage-gated channel auxiliary subunit gamma 8a)
- cacng8b (calcium voltage-gated channel auxiliary subunit gamma 8b)
- kcng1 (potassium voltage-gated channel modifier subfamily G member 1)
- prnprs3 (prion protein, related sequence 3)
- selenon (selenoprotein N)
- shank1 (SH3 and multiple ankyrin repeat domains 1)
- shank2b (SH3 and multiple ankyrin repeat domains 2b)
- shank3a (SH3 and multiple ankyrin repeat domains 3a)
- shank3b (SH3 and multiple ankyrin repeat domains 3b)
- shisa7b (shisa family member 7)
- shisa8b (shisa family member 8b)
- shisa9a (shisa family member 9a)
- shisa9b (shisa family member 9b)
- si:ch1073-450f2
